microRNA set: SCGB3A1
Species: Homo sapiens
Database: miEAA, miRTarBase mature

microRNAs (1):
hsa-miR-335-5p
